Relations of Homo sapiens CCS in curated interaction databases, through Pathway Commons

CCS interacts with ACSF2 (BioGRID) [PMID 31536960]; ACTB (BioGRID) [PMID 35831314]; ANXA5 (BioGRID) [PMID 31536960]; APBA1 (BIND/BioGRID/HPRD) [PMID 11115513, 33961781]; APBA2 (IntAct) [PMID 29578633]; ATOX1 (BioGRID) [PMID 26344197]; CAPZA2 (IntAct/BioGRID) [PMID 26186194, 28514442, 33961781]; CDH1 (BioGRID) [PMID 25468996]; CUL4B (IntAct/BioGRID) [PMID 26496610]; CZIB (IntAct) [PMID 30260988]; DNAL4 (BioGRID) [PMID 33961781]; DPH5 (BioGRID) [PMID 35831314]; DUSP13A (BioGRID) [PMID 27432908]; DUSP13B (BioGRID) [PMID 27432908]; FAS (BioGRID) [PMID 34917906]; FDX2 (BioGRID) [PMID 31536960]; GMPPB (BioGRID) [PMID 26344197]; GMPS (BioGRID) [PMID 31536960]; GOT1 (BioGRID) [PMID 26344197]; GSTO1 (BioGRID) [PMID 31536960]; HSD17B7 (BioGRID) [PMID 31536960]; MYC (BioGRID) [PMID 35013218]; NAXE (BioGRID) [PMID 31536960]; NIF3L1 (BioGRID) [PMID 35831314]; NIT2 (BioGRID) [PMID 31536960].
CCS interacts with PCK2 (BioGRID) [PMID 31536960]; PMPCA (BioGRID) [PMID 31536960]; PMPCB (BioGRID) [PMID 31536960]; POGLUT3 (BioGRID) [PMID 31536960]; PPA1 (BioGRID) [PMID 31536960]; PPIL3 (BioGRID) [PMID 26344197]; RAE1 (BioGRID) [PMID 26344197]; SCRN2 (IntAct/BioGRID) [PMID 26186194, 28514442]; SLC31A1 (BioGRID) [PMID 24297923]; SOD1 (BIND/IntAct/BioGRID/HPRD) [PMID 9726962, 11115513, 12968035, 20154138, 22508683, 24981860 and 5 more]; SOX2 (BioGRID) [PMID 34732716]; SSB (BioGRID) [PMID 35831314]; SUCLG1 (BioGRID) [PMID 31536960]; SUCLG2 (BioGRID) [PMID 31536960]; TPI1 (BioGRID) [PMID 31536960]; TRIM67 (BioGRID) [PMID 36215168]; TXN (BioGRID) [PMID 26344197]; XIAP (IntAct/BioGRID) [PMID 20154138, 22508683]; YWHAG (HPRD) [PMID 15324660]; ZFHX3 (BioGRID) [PMID 33961781].